Organism: Canis lupus familiaris
Source: Gene Ontology annotations
Aspect: molecular function
Evidence codes: IEA electronic annotation

Genes annotated directly: enables, IEA (6):
DCLRE1A DCLRE1B DPEP1 DPEP2 LOC489748 MBLAC2

GO term: beta-lactamase activity
Catalysis of the reaction: a beta-lactam + H2O = a substituted beta-amino acid.
Identifier: GO:0008800
Parent terms: is a hydrolase activity, acting on carbon-nitrogen (but not peptide) bonds, in cyclic amides
